Dystonia 10
Homo sapiens, Enrichr library Rare Diseases GeneRIF ARCHS4 Predictions

Set type: genes associated with a disease
Resource: https://www.ncbi.nlm.nih.gov/gene/about-generif

Genes (200):
ABLIM2, ABRA, AC013429.4, ACTA1, ACTN3, ADSS1, AMPD1, ANKRD23, ANKRD39, APOBEC2, ART1, ART3, ASB10, ASB2, ATP1A2, ATP2A1, ATP5MC1, C10orf71, CA3, CACNA1S, CACNB1, CACNG1, CACYBP, CAMK2A, CAMK2B,
CARNS1, CASQ1, CCDC12, CERKL, CHRNB1, CKM, COMMD7, COQ8A, CORO6, COX6A2, COXFA4, CTC-451P13.1, CTD-2552B11.3, CUTC, DGCR6L, DHRS7C, DIRAS2, DLEU1, DNM1, DPM2, DUSP13B, DUSP29, ECH1, ELOC, ENO3,
EXOSC5, FAIM2, FAM30B, FAM30C, FBP2, FHL3, FITM1, GABRD, GAMT, GFI1B, GMPR, GRIN1, HJV, HNRNPA1L3, HOXA10, HPRT1, IL12A, KBTBD12, KCNJ12, KCNJ9, KCNT1, KLHL33, KLHL38, LAMTOR1, LRRC14B,
LRRC2, LRRC39, LRRC75A, LSM7, MDH2, MICOS10, MIX23, MPG, MRPL14, MRPL16, MRPL34, MRPL37, MRPL57, MRPS24, MRS2, MSS51, MYADML2, MYBPC1, MYBPC2, MYF6, MYH1, MYH2, MYL1, MYLK2, MYOT,
MYOZ1, MYOZ3, NDRG2, NDUFA9, NDUFAB1, NDUFB9, NDUFS8, NEURL1, NHP2, NOP16, NT5C1A, PACSIN1, PARK7, PDK2, PDLIM3, PEBP4, PERM1, PGAM2, PHYHIP, PLCD4, PLPP7, PPDPFL, PRKAG3, PRKAR1B, PSMA2,
PSMA7, PSMB1, PYCR3, PYGM, RBFOX3, RP11-438P9.1, RP11-451G4.2, RP11-69L16.5, RP13-401N8.3, RP3-486I3.4, RPL3L, RPL7P3, RPS3AP26, RPS3AP5, RPSAP54, RRP15, RTN2, RYR1, SCGB2B2, SCN1B, SCN2B, SCN4A, SEC14L5, SEMA6C, SETDB2,
SGCA, SH3BGR, SHISA4, SLC12A5, SLC17A7, SLC36A2, SLC39A3, SLN, SMCO1, SMIM12, SMTNL1, SMTNL2, SNCB, SPINK2, SRPK3, STAC3, STAG3L2, STAG3L3, STRA13, STX1B, SUB1P4, SUPT7L, SYNGR1, SYPL2, TCAP,
TIMM23, TMEM143, TMEM205, TMEM38A, TMEM52, TMOD4, TNNC2, TNNI2, TNNT1, TNNT3, TOMM5, TRDN, TRIM54, TUBB4A, TXLNB, UBE2L3, UCP3, UQCR11, UQCRFS1, UROD, VGLL2, YIF1B, YIPF7, ZMAT5, ZNF529
